# Pafah1b1

Organism: Mus musculus
Source: miEAA, miRTarBase mature

microRNAs (11):
mmu-miR-136-5p, mmu-miR-15a-5p, mmu-miR-181a-5p, mmu-miR-200a-3p, mmu-miR-200b-3p, mmu-miR-301b-3p, mmu-miR-425-5p, mmu-miR-466a-3p, mmu-miR-466d-3p, mmu-miR-541-5p, mmu-miR-7b-5p
